Organism: Homo sapiens
Source: Harmonizome dataset Kinase Library Serine Threonine Kinome Atlas
Set type: kinase
Association: substrate-kinase associations from high-thorughput phosphoproteomics data
Measurement: protein phosphorylation by PSPA

Genes (100):
MICALL1, ZZEF1, SRSF1, SRSF2, TANC2, MICAL3, AAK1, PRKAG2, E2F4, TRIO, RAB42, CRTC1, ARHGEF40, ZCCHC7, PPFIA1, BACE1, SON, SUV39H1, KALRN, UCKL1, TOR4A, AKAP12, USP24, SMN2, MPRIP,
NKX2-4, BEST3, MYC, CNOT10, ZMYM3, ANO2, CCDC137, RBL1, RBL2, SEC62, MDC1, HIVEP3, HIVEP1, MIS18BP1, CDC6, REXO1, ZBTB16, RAB11FIP2, RBMX2, PLEKHA4, BLTP1, NAV1, PRR12, RASAL2, FZR1,
MAP1A, RPS6KB2, WDR47, AUTS2, UHRF1, RB1, MAP3K11, ZC3H13, GAB1, AKIRIN2, AKIRIN1, PROSER3, RAD54L, WNK3, DCAF1, GAS2L1, TBKBP1, ERF, RPAIN, USP6NL, GSTA1, GSTA2, GSTA3, NCKAP5L, SRRM2,
SCAF11, CENPF, CENPT, BRME1, MAP2K1, SPEN, SPEG, CRY2, KMT2B, CACNA1H, PERM1, TPR, KIF1C, PRC1, RREB1, NUFIP2, LMNB2, FRS2, TAF4, FOXO1, NFAT5, MSL3, MMP14, SCNM1, SGPP1

Set: CDK6
cyclin-dependent kinase 6. The protein encoded by this gene is a member of the cyclin-dependent protein kinase (CDK) family. CDK family members are highly similar to the gene products of Saccharomyces cerevisiae cdc28, and Schizosaccharomyces pombe cdc2, and are known to be important regulators of cell cycle progression. This kinase is a catalytic subunit of the protein kinase complex that is important for cell cycle G1 phase progression and G1/S transition. The activity of this kinase first appears in mid-G1 phase, which is controlled by the regulatory subunits including D-type cyclins and members of INK4 family of CDK inhibitors. This kinase, as well as CDK4, has been shown to phosphorylate, and thus regulate the activity of, tumor suppressor protein Rb. Expression of this gene is up-regulated in some types of cancer. Multiple alternatively spliced variants, encoding the same protein, have been identified. [provided by RefSeq, Nov 2009] (NCBI Entrez Gene Database, 1021)
